Organism: Homo sapiens
Source: ChEA3 tissue library, adipose
Content: genes co-expressed with the factor in samples of this tissue

Co-expressed genes (300):
RP5-944M2.4, LILRP2, AC008694.3, FAM181A, RP11-23J9.3, RP1-73A14.1, VN1R34P, RBMY2EP, VENTXP3, RP11-368M16.9, RP11-588H23.5, AC090774.2, TPSP2, MOXD2P, OR5B10P, RP4-758J24.4, GS1-124K5.8, OR8B1P, RP11-481L19.2, RBMY2TP, ALPG, RP11-1267H10.4, AC009491.2, RBMY2NP, RP11-69A21.2,
HMGN2P36, SLC6A21P, TMEM132D, VN1R35P, OR4A40P, RP11-74M13.5, RP11-98L5.5, CTC-308K20.4, ZBED1P1, VENTXP6, OR3A5P, RP11-12A20.11, MED15P7, AC004840.8, TMEM229A, ENPP7P7, OR7E33P, OR5AH1P, HHATL, IL9RP3, AC005255.3, NGB, AC005255.5, FAM166AP6, CLPSL2,
RP11-160C18.4, OR1D3P, MT1XP1, GAGE12H, RP11-472I20.5, C10orf120, AC098826.5, SYT9, FAM86KP, UBE2Q2P12, UGT2B15, CTD-2302A16.2, CCDC197, OR5B15P, RP11-1281K21.2, FAM166AP3, RP11-285M22.2, GS1-21A4.2, CLCA1, OR7E101P, TEKTL1, RP11-44N21.2, MROH4P, FAM166AP1, CTD-2017D15.1,
CSAG3, RP11-77B22.1, FGF7P1, RP11-548K12.13, RBBP8NL, UGT2A3, LHX2, OR4Q1P, NBPF7P, AC007115.3, SSX9P, RBMY2BP, OOSP1, SYNE4, C11orf97, RP11-91K8.4, CTD-2269E23.3, PRAMEF27, HMGN2P19, RP11-63K6.5, REREP1Y, SYNPR, PAGE2, AC103563.5, SYT13,
RP11-529P9.1, MRPL35P4, IL21, DEFA5, POU5F1P2, FEV, RP11-212D3.2, RPS10P16, NBPF4, TUBBP5, RPSAP65, LMAN1L, RP11-232A1.2, OR10G9, RP11-307F22.2, USP17L17, SLC6A17, RP11-1223D19.6, DAQB-331I12.15, HCG19P, RP11-274M17.1, C4orf50, RGS8, RP11-322N21.2, ROCK1P1,
KRTAP6-3, RP11-203P23.2, BCAS2P3, PRMT5P1, SYT14P1, RP11-12D5.2, RP11-408E5.4, RP11-218C23.1, TUBB8P5, OR13Z2P, TJP3, GPR148, RP11-811I15.1, RP11-599B13.9, RP11-58C22.1, AP003385.2, GOLGA2P8, RP11-98L12.2, MED15P8, SLC38A3, SFTA2, TPBGL, SALL1P1, KCNQ2, GPR32P1,
CACNG5, FOXD3, RP11-402P6.13, SLC6A19, RP11-468N14.09, UBE2Q2P11, DUX4L4, RETNLB, RP11-746M1.2, CPLX2, AKAP8P1, PLPPR5, RP11-402P6.9, VN1R71P, CXorf49, CXorf49B, OR2H5P, RPL7AP61, RPL32P9, ENPP7P5, KNOP1P3, OR6M3P, SERPINA13P, OR51B5, RP11-315O8.1,
CH507-254M2.6, AC009947.5, RP11-643G16.4, RP11-241F15.7, RP11-589B3.7, RP11-1267H10.1, RP11-340E6.1, HMGN2P47, F11, OR10AF1P, OR5M12P, KRT8P47, UBTFL8, FGFR3P5, AC018804.6, ZNF646P1, HMGB3P20, CSPG4P3Y, RNASE3, IFNL4P1, MAGEB1, KRT8P7, TMEM184A, RPSAP51, SPRR3,
RNF186, AC002523.1, CTC-344H19.6, SPINK13, SSU72P1, FAM27E4, CLPSL1, REG3A, OR2BH1P, NEU4, PRAMEF30P, RP11-344E13.1, AC000111.4, DEFB131A, KRT126P, RP11-613E4.4, IGKV3OR22-2, RP11-72M10.7, OR4M1, FEM1AP3, YWHAQP9, NOBOX, RHOXF1P3, RP11-815I9.3, RP11-244K5.6,
RP11-618P13.1, MED15P1, TRIM49C, RP3-511B24.5, GRIP2, RP11-1137G4.4, NTF6G, RP11-88I21.1, RUNDC3A, LDC1P, AC134915.1, LGALS9B, KRT18P58, RP11-267C16.2, SIGLEC28P, RP1-203C2.4, RP13-726E6.2, AP000304.12, RP11-226P1.1, IDI2, AC025263.3, IQANK1, IRF6, RP11-790I12.6, MTND6P20,
CSPG4P4Y, GIMD1, CDIPTOSP, RP11-10F11.3, RP11-481L19.3, MED28P8, CLUHP11, RPS10P28, DEFA6, AC055876.1, RFPL2, SPDYE22P, HNRNPA1P62, OR11Q1P, AC007228.8, RP11-605P22.1, XKR7, PPP2R2D, AC136612.1, RP4-736I12.1, KRT8P50, NUTF2P3, CTD-3187F8.7, DUSP5P2, OR5BD1P,
AC124944.4, KCTD14, GU182352.1, HMGN2P38, PRR13P2, OR7C2, ACTR3BP5, AC152010.1, FAM25BP, MATN1, RP11-959I15.1, OR6C66P, OR2T35, KRT18P12, RP11-157L3.10, SYT16, RP3-406C18.2, RP13-278H16.2, RPL23AP74, RP11-388E23.3, MAGEB6B, RP11-90P16.2, HSPD1P15, MTUS2, RP11-468N14.7

Transcription factor: ISX (intestine specific homeobox)
